microtubule end
Nakaseomyces glabratus CBS 138, Gene Ontology annotations

Any end of a microtubule. Microtubule ends differ in that the so-called microtubule plus-end is the one that preferentially grows by polymerization, with respect to the minus-end.

Identifier: GO:1990752
Parent terms: is a cellular anatomical structure; part of microtubule
Child terms with annotated genes: microtubule plus-end (3); microtubule minus-end (1)
Aspect: cellular component
Evidence codes: IEA electronic annotation

Genes annotated directly (1):
- CAGL0M02189g: located in, IEA

Further genes annotated to more specific terms (2):
KAR3, CAGL0M07898g
